Organism: Homo sapiens
Source: Probes & Drugs

Targets (6):
- CHRM2 (cholinergic receptor muscarinic 2): biochemical pActivity 4.09
- DGAT1 (diacylglycerol O-acyltransferase 1): biochemical pActivity 7.22
- DGAT2 (diacylglycerol O-acyltransferase 2): cellular pActivity 7.1
- FAAH (fatty acid amide hydrolase): biochemical pActivity 5.43
- PDE10A (phosphodiesterase 10A): biochemical pActivity 5.26
- SOAT1 (sterol O-acyltransferase 1): biochemical pActivity 4.47

Compound: AZD7687
